Transcription factor: GABPA (GA binding protein transcription factor subunit alpha)
Organism: Homo sapiens
Source: TFLink, small- and large-scale evidence (part 2 of 5)

Targets, continued:
CUL1, CUL2, CUL3, CUL4A, CUL4B, CUL5, CUL7, CUL9, CUTA, CUTC, CUX1, CUX2, CWC15, CWC22, CWC25, CWC27, CWF19L1, CWF19L2, CWH43, CX3CL1, CX3CR1, CXADR, CXCL12, CXCL13, CXCL16,
CXCL17, CXCL2, CXCL3, CXCL8, CXCR1, CXCR3, CXCR4, CXCR5, CXCR6, CXorf38, CXorf58, CXorf65, CXXC1, CXXC4, CXXC5, CYB561, CYB561A3, CYB561D1, CYB561D2, CYB5A, CYB5B, CYB5D1, CYB5D2, CYB5R1, CYB5R2,
CYB5R3, CYB5R4, CYB5R5, CYBA, CYBC1, CYBRD1, CYC1, CYCS, CYFIP1, CYFIP2, CYGB, CYLD, CYP11A1, CYP17A1, CYP19A1, CYP1A1, CYP20A1, CYP24A1, CYP26A1, CYP26B1, CYP26C1, CYP27A1, CYP27B1, CYP27C1, CYP2B6,
CYP2D6, CYP2D7, CYP2E1, CYP2R1, CYP2U1, CYP2W1, CYP39A1, CYP3A43, CYP46A1, CYP4A11, CYP4B1, CYP4F11, CYP4F12, CYP4F22, CYP4F3, CYP4F8, CYP4V2, CYP4X1, CYP51A1, CYP7A1, CYP7B1, CYP8B1, CYREN, CYRIB, CYS1,
CYSLTR2, CYSRT1, CYSTM1, CYTH1, CYTH2, CYTH3, CYTH4, CYTIP, CYTL1, CZIB, D2HGDH, DAAM1, DAB1, DAB2, DAB2IP, DACH1, DACT1, DACT2, DACT3, DAD1, DAG1, DAGLA, DAGLB, DALRD3, DAND5,
DAO, DAP, DAP3, DAPK1, DAPK2, DAPK3, DAPP1, DARS1, DARS2, DAW1, DAXX, DAZAP1, DAZAP2, DBF4, DBF4B, DBH, DBI, DBN1, DBNDD1, DBNDD2, DBNL, DBP, DBR1, DBT, DBX1,
DBX2, DCAF1, DCAF10, DCAF11, DCAF12, DCAF13, DCAF15, DCAF16, DCAF17, DCAF4, DCAF4L1, DCAF4L2, DCAF5, DCAF6, DCAF7, DCAF8, DCAKD, DCBLD1, DCBLD2, DCDC2, DCDC2B, DCHS1, DCHS2, DCK, DCLK2,
DCLRE1A, DCLRE1B, DCLRE1C, DCP1A, DCP1B, DCP2, DCPH1, DCPS, DCST2, DCT, DCTD, DCTN1, DCTN2, DCTN3, DCTN4, DCTN5, DCTN6, DCTPP1, DCUN1D1, DCUN1D2, DCUN1D3, DCUN1D4, DCUN1D5, DCXR, DDA1,
DDAH1, DDAH2, DDB1, DDB2, DDC, DDHD1, DDHD2, DDI2, DDIAS, DDIT3, DDIT4, DDN, DDO, DDOST, DDR1, DDR2, DDRGK1, DDX1, DDX10, DDX11, DDX17, DDX18, DDX19A, DDX19B, DDX20,
DDX21, DDX23, DDX24, DDX25, DDX27, DDX28, DDX31, DDX39A, DDX39B, DDX3X, DDX3Y, DDX4, DDX41, DDX42, DDX46, DDX47, DDX49, DDX5, DDX50, DDX51, DDX52, DDX53, DDX54, DDX55, DDX56,
DDX59, DDX6, DDX60, DDX60L, DEAF1, DECR1, DECR2, DEDD, DEDD2, DEF6, DEF8, DEFA5, DEFB113, DEFB121, DEFB123, DEFB127, DEFB128, DEFB132, DEGS1, DEGS2, DEK, DELE1, DELEC1, DEMA1, DENND10,
DENND11, DENND1A, DENND1B, DENND1C, DENND2A, DENND2B, DENND2C, DENND2D, DENND3, DENND4A, DENND4B, DENND4C, DENND5A, DENND5B, DENND6A, DENND6B, DENR, DEPDC1, DEPDC1B, DEPDC4, DEPDC5, DEPDC7, DEPP1, DEPTOR, DERA,
DERL1, DERL2, DERL3, DERPC, DESI1, DESI2, DET1, DEUP1, DEXI, DFFA, DFFB, DGAT1, DGAT2, DGCR2, DGCR6L, DGCR8, DGKA, DGKD, DGKE, DGKG, DGKH, DGKI, DGKQ, DGKZ, DGLUCY,
DGUOK, DHCR24, DHCR7, DHDDS, DHDH, DHFR, DHFR2, DHODH, DHPS, DHRS1, DHRS11, DHRS12, DHRS13, DHRS2, DHRS3, DHRS4, DHRS4L2, DHRS7, DHRS7B, DHRS9, DHRSX, DHTKD1, DHX15, DHX16, DHX29,
DHX30, DHX32, DHX33, DHX34, DHX35, DHX36, DHX37, DHX38, DHX40, DHX57, DHX58, DHX8, DHX9, DIABLO, DIAPH1, DIAPH2, DIAPH3, DICER1, DIDO1, DIMT1, DIO1, DIO2, DIO3, DIP2A, DIP2B,
DIP2C, DIP2C-AS1, DIPK1A, DIPK1B, DIPK2A, DIRAS1, DIRAS2, DIRAS3, DIS3, DIS3L, DIS3L2, DISC1, DISP2, DISP3, DIXDC1, DKC1, DKFZp434P228, DKK1, DKK2, DKKL1, DLAT, DLC1, DLD, DLEC1, DLEU1,
DLEU7, DLG1, DLG2, DLG4, DLG5, DLGAP1, DLGAP2, DLGAP3, DLGAP4, DLGAP5, DLK1, DLL1, DLL3, DLL4, DLST, DLX1, DLX2, DLX3, DLX4, DLX6, DMAC2, DMAC2L, DMAP1, DMBT1, DMC1,
DMD, DMGDH, DMKN, DMPK, DMRT1, DMRT2, DMRT3, DMRTA1, DMRTA2, DMRTC2, DMTF1, DMTN, DMWD, DMXL1, DMXL2, DNA2, DNAAF1, DNAAF10, DNAAF11, DNAAF19, DNAAF2, DNAAF3, DNAAF4, DNAAF5, DNAAF6,
DNAAF8, DNAAF9, DNAH1, DNAH10, DNAH10OS, DNAH11, DNAH12, DNAH14, DNAH17, DNAH2, DNAH3, DNAH5, DNAH6, DNAH7, DNAH8, DNAH9, DNAI1, DNAI3, DNAI4, DNAI7, DNAJA1, DNAJA2, DNAJA3, DNAJA4, DNAJB1,
DNAJB11, DNAJB12, DNAJB13, DNAJB14, DNAJB2, DNAJB4, DNAJB5, DNAJB6, DNAJB9, DNAJC1, DNAJC10, DNAJC11, DNAJC12, DNAJC13, DNAJC14, DNAJC16, DNAJC17, DNAJC18, DNAJC19, DNAJC2, DNAJC21, DNAJC24, DNAJC25, DNAJC25-GNG10, DNAJC27,
DNAJC28, DNAJC3, DNAJC30, DNAJC4, DNAJC5, DNAJC5B, DNAJC6, DNAJC7, DNAJC8, DNAJC9, DNAL1, DNAL4, DNALI1, DNASE1, DNASE1L1, DNASE1L3, DNASE2, DNER, DNHD1, DNLZ, DNM1, DNM1L, DNM2, DNMBP, DNMT1,
DNMT3A, DNMT3B, DNMT3L, DNPEP, DNPH1, DNTT, DNTTIP1, DNTTIP2, DOC2A, DOC2B, DOCK1, DOCK10, DOCK11, DOCK2, DOCK3, DOCK4, DOCK5, DOCK6, DOCK7, DOCK8, DOCK9, DOHH, DOK1, DOK2, DOK3,
DOK4, DOK6, DOK7, DOLK, DOLPP1, DONSON, DOP1A, DOP1B, DORIP1, DOT1L, DPAGT1, DPCD, DPEP1, DPEP2, DPEP3, DPF1, DPF2, DPF3, DPH1, DPH2, DPH3, DPH5, DPH6, DPH7, DPM1,
DPM2, DPM3, DPP3, DPP4, DPP7, DPP8, DPP9, DPY19L1, DPY19L2, DPY19L3, DPY19L4, DPY30, DPYD, DPYSL2, DPYSL3, DPYSL4, DPYSL5, DQX1, DR1, DRAM1, DRAM2, DRAP1, DRAXIN, DRC10, DRC11,
DRC11L, DRC12, DRC2, DRC3, DRC4, DRC5, DRC7, DRC8, DRC9, DRD1, DRD2, DRD3, DRD4, DRD5, DRG1, DRG2, DRGX, DROSHA, DSC1, DSC2, DSC3, DSCAML1, DSCC1, DSE, DSG2,
DSN1, DSP, DST, DSTN, DSTYK, DTD1, DTD2, DTHD1, DTL, DTNA, DTNB, DTNBP1, DTWD1, DTWD2, DTX1, DTX2, DTX3, DTX3L, DTX4, DTYMK, DUOXA2, DUS1L, DUS2, DUS3L, DUS4L,
DUSP1, DUSP10, DUSP11, DUSP12, DUSP13B, DUSP14, DUSP15, DUSP16, DUSP18, DUSP19, DUSP2, DUSP22, DUSP23, DUSP28, DUSP3, DUSP4, DUSP5, DUSP6, DUSP7, DUSP8, DUSP9, DUT, DVL1, DVL2, DVL3,
DXO, DYDC1, DYDC2, DYM, DYNC1H1, DYNC1I1, DYNC1I2, DYNC1LI1, DYNC1LI2, DYNC2H1, DYNC2I1, DYNC2I2, DYNC2LI1, DYNLL1, DYNLL2, DYNLRB1, DYNLRB2, DYNLT1, DYNLT2, DYNLT2B, DYNLT3, DYNLT4, DYRK1A, DYRK1B, DYRK2,
DYRK3, DYRK4, DYSF, DZANK1, DZIP1, DZIP1L, DZIP3, E2F1, E2F2, E2F3, E2F4, E2F5, E2F6, E2F7, E2F8, E4F1, EAF1, EAF2, EAPP, EARS2, EBAG9, EBF1, EBF2, EBF3, EBF4,
EBI3, EBNA1BP2, EBP, EBPL, ECD, ECE1, ECE2, ECEL1, ECH1, ECHDC1, ECHDC2, ECI1, ECI2, ECM1, ECPAS, ECRG4, ECSIT, ECT2, ECT2L, EDA, EDA2R, EDAR, EDARADD, EDC3, EDC4,
EDDM13, EDEM1, EDEM2, EDEM3, EDF1, EDN1, EDN2, EDN3, EDRF1, EEA1, EED, EEF1A1, EEF1A2, EEF1AKMT1, EEF1AKMT2, EEF1AKMT3, EEF1AKMT4, EEF1AKMT4-ECE2, EEF1B2, EEF1D, EEF1E1, EEF1E1-BLOC1S5, EEF1G, EEF2, EEF2K,
EEF2KMT, EEFSEC, EEIG1, EEIG2, EEPD1, EFCAB10, EFCAB11, EFCAB12, EFCAB13, EFCAB14, EFCAB5, EFCAB6, EFCAB7, EFCC1, EFEMP1, EFEMP2, EFHB, EFHC1, EFHC2, EFHD1, EFHD2, EFL1, EFNA1, EFNA2, EFNA3,
EFNA4, EFNA5, EFNB1, EFNB2, EFNB3, EFR3A, EFR3B, EFS, EFTUD2, EGFL7, EGLN2, EGLN3, EGR1, EGR2, EGR3, EGR4, EHBP1, EHBP1L1, EHD1, EHD2, EHD3, EHD4, EHF, EHHADH, EHMT1,
EHMT2, EI24, EID1, EID2, EID2B, EIF1, EIF1AD, EIF1AX, EIF1AY, EIF1B, EIF2A, EIF2AK1, EIF2AK2, EIF2AK3, EIF2AK4, EIF2B1, EIF2B2, EIF2B3, EIF2B4, EIF2B5, EIF2D, EIF2S1, EIF2S2, EIF2S3, EIF3A,
EIF3B, EIF3D, EIF3E, EIF3F, EIF3G, EIF3H, EIF3I, EIF3J, EIF3K, EIF3L, EIF3M, EIF4A1, EIF4A2, EIF4A3, EIF4B, EIF4E, EIF4E1B, EIF4E2, EIF4E3, EIF4EBP1, EIF4EBP2, EIF4EBP3, EIF4ENIF1, EIF4G1, EIF4G2,
EIF4G3, EIF4H, EIF5, EIF5A, EIF5A2, EIF5B, EIF6, EIPR1, ELAC1, ELAC2, ELANE, ELAPOR1, ELAPOR2, ELAVL1, ELAVL2, ELAVL3, ELAVL4, ELF1, ELF2, ELF3, ELF4, ELF5, ELFN2, ELK1, ELK3,
ELK4, ELL, ELL2, ELL3, ELMO1, ELMO2, ELMO3, ELMOD2, ELMOD3, ELN, ELOA, ELOB, ELOC, ELOF1, ELOVL1, ELOVL2, ELOVL3, ELOVL4, ELOVL5, ELOVL6, ELOVL7, ELP1, ELP2, ELP3, ELP4,
ELP5, ELP6, ELSPBP1, EMB, EMC1, EMC10, EMC2, EMC3, EMC4, EMC6, EMC7, EMC8, EMC9, EMD, EME1, EME2, EMG1, EMID1, EMILIN1, EMILIN2, EMILIN3, EML1, EML2, EML3, EML4,
EML5, EML6, EMP1, EMP2, EMP3, EMSY, EMX1, EMX2, EN1, EN2, ENAH, ENAM, ENC1, ENDOG, ENDOV, ENG, ENGASE, ENHO, ENKD1, ENKUR, ENO1, ENO2, ENO3, ENO4, ENOPH1,
ENOSF1, ENOX1, ENOX2, ENPP1, ENPP2, ENPP3, ENPP4, ENPP5, ENPP7, ENSA, ENTPD2, ENTPD4, ENTPD5, ENTPD6, ENTPD7, ENTPD8, ENTR1, ENTREP1, ENTREP2, ENTREP3, ENY2, EOGT, EOLA1, EOLA2, EOMES,
EP300, EP400, EP400P1, EPAS1, EPB41, EPB41L1, EPB41L2, EPB41L3, EPB41L4A, EPB41L4B, EPB41L5, EPB42, EPC1, EPC2, EPCAM, EPDR1, EPG5, EPGN, EPHA1, EPHA10, EPHA2, EPHA3, EPHA4, EPHA5, EPHA7,
EPHA8, EPHB1, EPHB2, EPHB3, EPHB4, EPHB6, EPHX1, EPHX2, EPHX3, EPHX4, EPM2A, EPM2AIP1, EPN1, EPN3, EPO, EPOR, EPPK1, EPRS1, EPS15, EPS15L1, EPS8, EPS8L1, EPS8L2, EPS8L3, EPSTI1,
EQTN, ERAL1, ERAP1, ERAP2, ERBB2, ERBB3, ERBIN, ERC1, ERC2, ERCC1, ERCC2, ERCC3, ERCC4, ERCC5, ERCC6, ERCC6L, ERCC6L2, ERCC8, EREG, ERF, ERFE, ERFL, ERG, ERG28, ERGIC1,
ERGIC2, ERGIC3, ERH, ERI1, ERI2, ERI3, ERICH1, ERICH5, ERICH6, ERLEC1, ERLIN1, ERLIN2, ERLN, ERMAP, ERMARD, ERMN, ERMP1, ERN1, ERN2, ERO1A, ERO1B, ERP27, ERP29, ERP44, ERRFI1,
ERV3-1, ERVFRD-1, ERVK3-1, ERVMER34-1, ESAM, ESCO1, ESCO2, ESD, ESF1, ESM1, ESPL1, ESPN, ESPNL, ESR2, ESRP1, ESRP2, ESRRA, ESRRB, ESS2, ESYT1, ESYT2, ESYT3, ETAA1, ETF1, ETFA,
ETFB, ETFBKMT, ETFDH, ETFRF1, ETHE1, ETNK1, ETNK2, ETNPPL, ETS1, ETS2, ETV1, ETV2, ETV3, ETV4, ETV5, ETV6, ETV7, EVA1A, EVA1B, EVA1C, EVC, EVC2, EVI2A, EVI2B, EVI5,
EVI5L, EVL, EVPL, EWSR1, EXD1, EXD2, EXD3, EXO1, EXO5, EXOC1, EXOC1L, EXOC2, EXOC3, EXOC3L1, EXOC3L2, EXOC3L4, EXOC4, EXOC5, EXOC6, EXOC6B, EXOC7, EXOC8, EXOG, EXOSC1, EXOSC10,
EXOSC2, EXOSC3, EXOSC4, EXOSC5, EXOSC6, EXOSC7, EXOSC8, EXOSC9, EXPH5, EXT1, EXT2, EXTL1, EXTL2, EXTL3, EYA1, EYA2, EYA3, EYS, EZH1, EZH2, EZR, F10, F11, F11R, F12,
F2, F2R, F2RL1, F2RL2, F2RL3, F3, F5, F7, F8, FA2H, FAABTP, FAAH, FAAH2, FAAP100, FAAP20, FAAP24, FABP1, FABP12, FABP3, FABP5, FADD, FADS1, FADS2, FADS3, FADS6,
FAF1, FAF2, FAH, FAHD1, FAHD2A, FAIM, FAM107A, FAM107B, FAM110A, FAM110B, FAM110C, FAM111A, FAM111B, FAM114A1, FAM114A2, FAM117A, FAM117B, FAM120A, FAM120A2P, FAM120AOS, FAM120B, FAM120C, FAM124A, FAM124B, FAM131A,
FAM131B, FAM131C, FAM133A, FAM133B, FAM135A, FAM135B, FAM13A, FAM13B, FAM149B1, FAM151B, FAM156A, FAM161A, FAM161B, FAM162A, FAM163A, FAM167A, FAM168A, FAM168B, FAM169A, FAM170B, FAM171A2, FAM171B, FAM174A, FAM174B, FAM174C,
FAM177A1, FAM178B, FAM181B, FAM182B, FAM184A, FAM185A, FAM186A, FAM187A, FAM193A, FAM193B, FAM199X, FAM204A, FAM20A, FAM20B, FAM20C, FAM216A, FAM217B, FAM218A, FAM219A, FAM219B, FAM220A, FAM221A, FAM221B, FAM222A, FAM222B,
FAM227A, FAM227B, FAM228A, FAM228B, FAM229A, FAM229B, FAM234A, FAM234B, FAM237A, FAM240A, FAM240C, FAM241A, FAM241B, FAM24B, FAM32A, FAM3A, FAM3B, FAM3C, FAM3D, FAM43A, FAM43B, FAM47E, FAM50B, FAM53A, FAM53B,
FAM53C, FAM76A, FAM76B, FAM78A, FAM78B, FAM81A, FAM81B, FAM86C1P, FAM89A, FAM89B, FAM8A1, FAM91A1, FAN1, FANCA, FANCB, FANCC, FANCD2, FANCE, FANCG, FANCI, FANCL, FANCM, FANK1, FAR1, FAR2,
FARP1, FARP2, FARS2, FARSA, FARSB, FAS, FASN, FASTK, FASTKD1, FASTKD2, FASTKD3, FASTKD4, FASTKD5, FAT1, FAT3, FAT4, FAU, FAXC, FAXDC2, FBF1, FBH1, FBL, FBLIM1, FBLL1, FBLN1,
FBLN2, FBLN5, FBLN7, FBN1, FBN2, FBN3, FBP1, FBRS, FBRSL1, FBXL12, FBXL13, FBXL14, FBXL15, FBXL16, FBXL17, FBXL18, FBXL19, FBXL2, FBXL20, FBXL22, FBXL3, FBXL4, FBXL5, FBXL6, FBXL7,
FBXL8, FBXL9P, FBXO10, FBXO11, FBXO15, FBXO16, FBXO17, FBXO2, FBXO21, FBXO22, FBXO24, FBXO25, FBXO27, FBXO28, FBXO3, FBXO30, FBXO31, FBXO32, FBXO33, FBXO34, FBXO36, FBXO38, FBXO39, FBXO4, FBXO41,
FBXO42, FBXO43, FBXO44, FBXO45, FBXO46, FBXO48, FBXO5, FBXO6, FBXO7, FBXO8, FBXO9, FBXW11, FBXW2, FBXW4, FBXW5, FBXW7, FBXW8, FBXW9, FCAMR, FCER1A, FCER1G, FCER2, FCF1, FCGR2A, FCGRT,
FCHO1, FCHO2, FCHSD1, FCHSD2, FCMR, FCN1, FCRL3, FCRL6, FCRLB, FCSK, FDFT1, FDPS, FDX1, FDX2, FDXACB1, FDXR, FECH, FEM1A, FEM1B, FEM1C, FEN1, FER, FER1L5, FERD3L, FERMT1,
FERMT2, FERMT3, FERRY3, FES, FEV, FEZ1, FEZ2, FEZF1, FFAR2, FFAR3, FFAR4, FGA, FGD2, FGD4, FGD5, FGD6, FGF1, FGF11, FGF12, FGF14, FGF18, FGF19, FGF2, FGF20, FGF22,
FGF3, FGF4, FGF5, FGF6, FGF7, FGF8, FGF9, FGFBP2, FGFBP3, FGFR1, FGFR1OP2, FGFR2, FGFR3, FGFR4, FGFRL1, FGG, FGGY, FGL1, FGL2, FGR, FH, FHAD1, FHDC1, FHIP1A, FHIP1B,
FHIP2A, FHIP2B, FHIT, FHL2, FHL3, FHOD1, FHOD3, FIBCD1, FIBP, FICD, FIG4, FIGNL1, FIGNL2, FILIP1L, FIMP1, FIP1L1, FIRRM, FIS1, FITM1, FITM2, FIZ1, FJX1, FKBP10, FKBP11, FKBP14,
FKBP15, FKBP1A, FKBP1B, FKBP2, FKBP3, FKBP4, FKBP5, FKBP7, FKBP8, FKBP9, FKBPL, FKRP, FKSG59, FKTN, FLAD1, FLCN, FLG, FLI1, FLII, FLNA, FLNB, FLNC, FLOT1, FLOT2, FLRT3,
FLT1, FLT3, FLT3LG, FLT4, FLVCR1, FLVCR2, FLYWCH1, FLYWCH2, FMC1, FMN1, FMNL1, FMNL2, FMNL3, FMO4, FMO5, FMR1, FMR1NB, FN1, FN3K, FN3KRP, FNBP1, FNBP1L, FNBP4, FNDC1, FNDC10,
FNDC11, FNDC3A, FNDC3B, FNDC4, FNDC5, FNDC8, FNIP1, FNTA, FNTB, FOLH1, FOLR3, FOS, FOSB, FOSL1, FOSL2, FOXA1, FOXA2, FOXA3, FOXB1, FOXB2, FOXC1, FOXC2, FOXD1, FOXD2, FOXD3,
FOXE3, FOXF1, FOXH1, FOXI2, FOXI3, FOXJ1, FOXJ2, FOXJ3, FOXK1, FOXK2, FOXL1, FOXL2, FOXL2NB, FOXL3, FOXM1, FOXN2, FOXN3, FOXN4, FOXO1, FOXO3, FOXO4, FOXO6, FOXP1, FOXP2, FOXP4,
FOXQ1, FOXRED1, FOXRED2, FPGS, FPGT, FPR1, FPR2, FPR3, FRA10AC1, FRAS1, FRAT1, FRAT2, FREM2, FREM3, FREY1, FRG1, FRK, FRMD1, FRMD3, FRMD4A, FRMD4B, FRMD5, FRMD6, FRMD7, FRMD8,
FRMPD1, FRMPD2, FRRS1, FRRS1L, FRS2, FRS3, FRY, FRYL, FRZB, FSAF1, FSBP, FSCN1, FSCN2, FSD1, FSD1L, FSIP1, FSIP2, FST, FSTL3, FSTL4, FSTL5, FTCD, FTCDNL1, FTH1, FTHL17,
FTL, FTO, FTSJ1, FTSJ3, FUBP1, FUBP3, FUCA1, FUCA2, FUNDC1, FUNDC2, FUOM, FURIN, FUS, FUT1, FUT4, FUT5, FUT6, FUT7, FUT8, FUT9, FUZ, FXN, FXR1, FXR2, FXYD2,
FXYD3, FXYD5, FXYD6, FXYD7, FYB1, FYB2, FYCO1, FYN, FYRD1, FYTTD1, FZD1, FZD10, FZD2, FZD4, FZD5, FZD6, FZD7, FZD8, FZD9, FZR1, G0S2, G2E3, G3BP1, G3BP2, G6PC1,
G6PC3, G6PD, GAA, GAB1, GAB2, GAB3, GAB4, GABARAP, GABARAPL1, GABARAPL2, GABBR1, GABBR2, GABPA, GABPB1, GABPB2, GABRA5, GABRA6, GABRB3, GABRE, GABRG3, GABRR2, GAD1, GAD2, GADD45A, GADD45B,
GADD45G, GADD45GIP1, GAK, GAL, GAL3ST1, GAL3ST2, GAL3ST4, GALC, GALE, GALK1, GALK2, GALM, GALNS, GALNT1, GALNT10, GALNT11, GALNT12, GALNT13, GALNT14, GALNT16, GALNT17, GALNT18, GALNT2, GALNT3, GALNT4,
GALNT6, GALNT7, GALNT8, GALNT9, GALNTL6, GALR1, GALR2, GALR3, GALT, GAMT, GAN, GANAB, GANC, GAPDH, GAPDHS, GAPVD1, GAR1, GAREM1, GAREM2, GARIN2, GARIN3, GARIN5A, GARIN5B, GARNL3, GARRE1,
GARS1, GART, GAS1, GAS2, GAS2L1, GAS2L3, GAS6, GAS7, GASK1A, GASK1B, GAST, GATA1, GATA2, GATA3, GATA4, GATA5, GATA6, GATAD1, GATAD2A, GATAD2B, GATB, GATC, GATD1, GATD3, GATD3B,
GATM, GBA1, GBA2, GBF1, GBGT1, GBP1, GBP3, GBP4, GBP5, GBP7, GBX1, GBX2, GCA, GCAT, GCC1, GCC2, GCDH, GCFC2, GCG, GCGR, GCH1, GCHFR, GCK, GCKR, GCLC,
GCLM, GCM2, GCN1, GCNT1, GCNT2, GCNT3, GCSAM, GCSAML, GCSH, GDAP1, GDAP2, GDE1, GDF1, GDF10, GDF15, GDF2, GDF5, GDF5-AS1, GDF6, GDF7, GDF9, GDI1, GDI2, GDNF, GDPD1,
GDPD2, GDPD3, GDPD4, GDPD5, GDPGP1, GEM, GEMIN2, GEMIN4, GEMIN5, GEMIN6, GEMIN7, GEMIN8, GEN1, GET1, GET3, GET4, GFAP, GFER, GFI1, GFI1B, GFM1, GFM2, GFOD1, GFOD2, GFPT1,
GFPT2, GFRA2, GFRA3, GFRAL, GFUS, GFY, GGA1, GGA2, GGA3, GGACT, GGCT, GGCX, GGH, GGN, GGNBP2, GGPS1, GGT1, GGT7, GH1, GHDC, GHITM, GHR, GHRHR, GHRL, GID4,
GID8, GIGYF1, GIGYF2, GIMAP1, GIMAP1-GIMAP5, GIMAP2, GIMAP4, GIMAP5, GIMAP6, GIMAP7, GIMAP8, GIMD1, GIN1, GINM1, GINS1, GINS2, GINS3, GINS4, GIPC1, GIPC2, GIPC3, GIPR, GIT1, GIT2, GJA10,
GJA3, GJA4, GJB1, GJB2, GJB3, GJC1, GJC2, GJC3, GJD2, GK, GK5, GKAP1, GLA, GLB1, GLB1L, GLB1L2, GLB1L3, GLCCI1, GLCE, GLDC, GLDN, GLE1, GLG1, GLI1, GLI2,
GLI3, GLI4, GLIPR1, GLIPR1L1, GLIPR1L2, GLIPR2, GLIS1, GLIS2, GLIS3, GLMN, GLMP, GLO1, GLOD4, GLOD5, GLP1R, GLP2R, GLRA1, GLRA3, GLRB, GLRX, GLRX2, GLRX3, GLRX5, GLS, GLS2,
GLT8D1, GLT8D2, GLTP, GLTPD2, GLUD1, GLUD2, GLUL, GLYATL2, GLYCTK, GLYR1, GM2A, GMCL1, GMDS, GMEB1, GMEB2, GMFB, GMFG, GMIP, GMNC, GMNN, GMPPA, GMPPB, GMPR, GMPR2, GMPS,
GNA11, GNA12, GNA13, GNA14, GNAI1, GNAI2, GNAI3, GNAL, GNAQ, GNAS, GNAT1, GNAT2, GNAZ, GNB1, GNB1L, GNB2, GNB4, GNB5, GNE, GNG11, GNG13, GNG2, GNG3, GNG4, GNG5,
GNG7, GNGT2, GNL1, GNL2, GNL3, GNL3L, GNMT, GNPAT, GNPDA1, GNPDA2, GNPNAT1, GNPTAB, GNPTG, GNRH2, GNRHR, GNS, GOLGA1, GOLGA2, GOLGA3, GOLGA4, GOLGA5, GOLGA7, GOLGA7B, GOLGA8A, GOLGA8B,
GOLGB1, GOLIM4, GOLM1, GOLM2, GOLPH3, GOLPH3L, GOLT1A, GOLT1B, GON4L, GON7, GOPC, GORAB, GORASP1, GORASP2, GOSR1, GOSR2, GOT1, GOT2, GP1BB, GP2, GP5, GP6, GP9, GPA33, GPAA1,
GPALPP1, GPAM, GPANK1, GPAT3, GPAT4, GPATCH11, GPATCH2, GPATCH2L, GPATCH3, GPATCH4, GPATCH8, GPBAR1, GPBP1, GPBP1L1, GPC1, GPC2, GPC4, GPC5, GPC6, GPCPD1, GPD1, GPD1L, GPD2, GPER1, GPHA2,
GPHN, GPHRA, GPHRB, GPI, GPKOW, GPLD1, GPN1, GPN2, GPN3, GPNMB, GPR107, GPR108, GPR12, GPR132, GPR135, GPR137, GPR137B, GPR137C, GPR139, GPR141, GPR146, GPR148, GPR149, GPR151, GPR153,
GPR155, GPR156, GPR157, GPR158, GPR160, GPR161, GPR162, GPR17, GPR171, GPR173, GPR174, GPR176, GPR18, GPR180, GPR183, GPR19, GPR20, GPR21, GPR26, GPR27, GPR3, GPR35, GPR37, GPR37L1, GPR39,
GPR52, GPR55, GPR6, GPR61, GPR62, GPR63, GPR65, GPR68, GPR78, GPR83, GPR84, GPR87, GPRASP1, GPRASP2, GPRC5A, GPRC5B, GPRC5C, GPRIN1, GPRIN2, GPS1, GPS2, GPSM1, GPSM2, GPSM3, GPT,
GPT2, GPX1, GPX2, GPX3, GPX4, GPX5, GPX7, GPX8, GRAMD1A, GRAMD1B, GRAMD1C, GRAMD2A, GRAMD2B, GRAMD4, GRAP2, GRB10, GRB2, GRB7, GREB1, GREB1L, GREM1, GREM2, GRHL1, GRHL2, GRHL3,
GRHPR, GRIA2, GRID1, GRID2, GRID2IP, GRIFIN, GRIK2, GRIK3, GRIK4, GRIK5, GRIN1, GRIN2A, GRIN2C, GRIN2D, GRIN3A, GRIN3B, GRINA, GRIP1, GRIP2, GRIPAP1, GRK2, GRK3, GRK4, GRK5, GRK6,
GRM1, GRM2, GRM4, GRM7, GRM8, GRN, GRPEL1, GRPEL2, GRPR, GRSF1, GRTP1, GRWD1, GSAP, GSC, GSC2, GSDMA, GSDMB, GSDMC, GSDMD, GSDME, GSE1, GSK3A, GSK3B, GSKIP, GSN,
GSPT1, GSPT2, GSR, GSS, GSTA4, GSTCD, GSTK1, GSTM1, GSTM2, GSTM3, GSTM4, GSTO1, GSTO2, GSTP1, GSTZ1, GSX1, GTF2A1, GTF2A2, GTF2B, GTF2E1, GTF2E2, GTF2F1, GTF2F2, GTF2H1, GTF2H2C,
GTF2H3, GTF2H4, GTF2H5, GTF2I, GTF2IRD1, GTF2IRD2, GTF2IRD2B, GTF3A, GTF3C1, GTF3C2, GTF3C3, GTF3C4, GTF3C5, GTF3C6, GTPBP1, GTPBP10, GTPBP2, GTPBP3, GTPBP4, GTPBP6, GTPBP8, GTSE1, GTSF1, GTSF1L, GUCA2A,
GUCD1, GUCY1A1, GUCY1B1, GUF1, GUK1, GULP1, GUSB, GVQW3, GXYLT1, GXYLT2, GYG1, GYG2, GYPA, GYPB, GYPC, GYPE, GYS1, GYS2, GZF1, GZMA, GZMK, GZMM, H1-0, H1-10, H1-2,
H1-3, H1-4, H1-5, H2AC11, H2AC12, H2AC14, H2AC18, H2AC20, H2AC21, H2AC25, H2AC4, H2AC6, H2AC7, H2AJ, H2AX, H2AZ1, H2AZ2, H2BC1, H2BC11, H2BC12, H2BC13, H2BC14, H2BC15, H2BC17, H2BC18,
H2BC21, H2BC26, H2BC3, H2BC4, H2BC5, H2BC9, H2BW1, H3-3A, H3C1, H4C1, H6PD, HAAO, HABP2, HABP4, HACD1, HACD2, HACD3, HACD4, HACE1, HACL1, HACL2, HADH, HADHA, HADHB, HAGH,
HAGHL, HAL, HAMP, HAO1, HAP1, HAPLN1, HAPLN2, HAPLN3, HAPSTR1, HARBI1, HARS1, HARS2, HAS2, HAS3, HASPIN, HAT1, HAUS1, HAUS2, HAUS3, HAUS4, HAUS5, HAUS6, HAUS7, HAUS8, HAVCR1,
HAVCR2, HAX1, HBEGF, HBM, HBP1, HBQ1, HBS1L, HBZ, HCAR1, HCAR2, HCCS, HCFC1, HCFC1R1, HCFC2, HCK, HCLS1, HCN2, HCN3, HCN4, HCRTR1, HCST, HDAC1, HDAC10, HDAC11, HDAC2,
HDAC3, HDAC4, HDAC5, HDAC6, HDAC7, HDAC8, HDAC9, HDDC2, HDDC3, HDGF, HDGFL1, HDGFL2, HDGFL3, HDHD2, HDHD3, HDHD5, HDIP1, HDLBP, HDX, HEATR1, HEATR3, HEATR5A, HEATR5B, HEATR6, HEBP1,
HEBP2, HECA, HECTD1, HECTD2, HECTD3, HECTD4, HECW1, HECW2, HEG1, HELB, HELLS, HELQ, HELT, HELZ, HELZ2, HEMGN, HEMK1, HEMK2, HENMT1, HEPACAM2, HEPH, HEPHL1, HEPN1, HERC1, HERC3,
HERC4, HERC5, HERC6, HERPUD1, HERPUD2, HES1, HES2, HES3, HES4, HES5, HES6, HES7, HESX1, HEXA, HEXB, HEXD, HEXIM1, HEXIM2, HEY1, HEY2, HEYL, HFM1, HGD, HGFAC, HGH1,
HGS, HGSNAT, HHAT, HHATL, HHEX, HHIP, HHIPL1, HHLA1, HIBADH, HIBCH, HIC1, HID1, HIF1A, HIF1AN, HIF3A, HIGD1A, HIGD1C, HIGD2A, HIGD2B, HIKESHI, HILPDA, HINFP, HINT1, HINT2, HINT3,
HIP1, HIP1R, HIPK1, HIPK2, HIPK3, HIRA, HIRIP3, HIVEP1, HIVEP2, HIVEP3, HJURP, HJV, HK1, HK2, HLA-A, HLA-B, HLA-C, HLA-DMA, HLA-DMB, HLA-DPA1, HLA-DPB1, HLA-DRA, HLA-DRB1, HLCS, HLF,
HLTF, HLX, HM13, HMBOX1, HMBS, HMCES, HMCN1, HMCN2, HMG20A, HMG20B, HMGA1, HMGA2, HMGB1, HMGB2, HMGCL, HMGCR, HMGCS1, HMGCS2, HMGN1, HMGN2, HMGN3, HMGN4, HMGN5, HMGXB3, HMGXB4,
HMHB1, HMMR, HMOX1, HMOX2, HMSD, HMX1, HMX2, HMX3, HNF1A, HNF1B, HNF4A, HNF4G, HNMT, HNRNPA0, HNRNPA1, HNRNPA2B1, HNRNPA3, HNRNPAB, HNRNPC, HNRNPD, HNRNPDL, HNRNPF, HNRNPH1, HNRNPH2, HNRNPH3,
HNRNPK, HNRNPL, HNRNPLL, HNRNPM, HNRNPR, HNRNPU, HNRNPUL1, HNRNPUL2, HNRNPUL2-BSCL2, HOATZ, HOGA1, HOMER1, HOMER2, HOMER3, HOMEZ, HOOK1, HOOK2, HOOK3, HORMAD1, HORMAD2, HOXA1, HOXA10, HOXA11, HOXA13, HOXA4,
HOXA5, HOXA6, HOXA7, HOXA9, HOXB1, HOXB13, HOXB2, HOXB3, HOXB4, HOXB5, HOXB6, HOXB7, HOXB9, HOXC10, HOXC12, HOXC13, HOXC4, HOXC5, HOXC6, HOXC9, HOXD1, HOXD10, HOXD11, HOXD12, HOXD13,
HOXD3, HOXD8, HOXD9, HP, HP1BP3, HPCA, HPCAL1, HPCAL4, HPD, HPDL, HPF1, HPGD, HPGDS, HPN, HPR, HPS1, HPS3, HPS4, HPS5, HPS6, HPSE, HPX, HR, HRAS, HRC,
HRCT1, HRG, HRH1, HRH2, HRH3, HRK, HRNR, HROB, HS1BP3, HS2ST1, HS3ST1, HS3ST2, HS3ST3A1, HS3ST3B1, HS3ST4, HS3ST5, HS3ST6, HS6ST1, HS6ST3, HSBP1, HSBP1L1, HSCB, HSD11B1, HSD11B1L, HSD11B2,
HSD17B1, HSD17B10, HSD17B11, HSD17B12, HSD17B14, HSD17B2, HSD17B3, HSD17B4, HSD17B6, HSD17B7, HSD17B8, HSD3B1, HSD3B7, HSDL1, HSDL2, HSF1, HSF2, HSF2BP, HSF4, HSF5, HSH2D, HSP90AA1, HSP90AB1, HSP90B1, HSPA12A,
HSPA13, HSPA14, HSPA1A, HSPA1B, HSPA1L, HSPA2, HSPA4, HSPA4L, HSPA5, HSPA6, HSPA8, HSPA9, HSPB1, HSPB2, HSPB2-C11orf52, HSPB6, HSPB8, HSPB9, HSPBAP1, HSPBP1, HSPD1, HSPE1, HSPE1-MOB4, HSPG2, HSPH1,
HTATIP2, HTATSF1, HTD2, HTR1A, HTR2A, HTR2B, HTR4, HTR5A, HTR6, HTR7, HTRA1, HTRA2, HTRA3, HTRA4, HTT, HUNK, HUS1, HUWE1, HVCN1, HYAL1, HYAL2, HYAL3, HYCC1, HYCC2, HYI,
HYKK, HYLS1, HYOU1, HYPK, IAH1, IARS1, IARS2, IBA57, IBTK, ICA1, ICA1L, ICAM1, ICAM2, ICAM3, ICAM4, ICAM5, ICE1, ICE2, ICMT, ICOS, ID1, ID2, ID3, ID4, IDE,
IDH1, IDH2, IDH3A, IDH3B, IDH3G, IDI1, IDI2, IDNK, IDS, IDUA, IER2, IER3, IER3IP1, IER5, IER5L, IFFO1, IFFO2, IFI16, IFI27L1, IFI27L2, IFI30, IFI35, IFI44, IFI44L, IFI6,
IFIH1, IFIT1, IFIT2, IFIT3, IFIT5, IFITM1, IFITM2, IFITM3, IFNA6, IFNAR1, IFNAR2, IFNB1, IFNGR1, IFNGR2, IFNL1, IFNLR1, IFRD1, IFRD2, IFT122, IFT140, IFT172, IFT20, IFT22, IFT25, IFT27,
IFT38, IFT43, IFT46, IFT52, IFT54, IFT56, IFT57, IFT70A, IFT70B, IFT74, IFT80, IFT81, IFT88, IFTAP, IGBP1, IGDCC3, IGDCC4, IGF1, IGF1R, IGF2, IGF2BP1, IGF2BP2, IGF2BP3, IGF2R, IGFALS,
IGFBP1, IGFBP3, IGFBP4, IGFBP5, IGFBP6, IGFBP7, IGFL4, IGFLR1, IGFN1, IGHMBP2, IGHV1-18, IGHV1-24, IGHV3-13, IGHV3-64, IGHV3-64D, IGHV7-81, IGKC, IGKV1OR2-108, IGKV2D-40, IGKV6D-41, IGLC7, IGLL1, IGLV1-36, IGLV1-40, IGLV1-47,
IGLV1-51, IGLV11-55, IGLV2-33, IGLV3-10, IGLV3-12, IGLV3-19, IGLV3-32, IGLV4-60, IGLV4-69, IGLV5-45, IGLV6-57, IGLV9-49, IGSF10, IGSF11, IGSF21, IGSF22, IGSF23, IGSF3, IGSF8, IGSF9, IGSF9B, IHH, IK, IKBIP, IKBKB,
IKBKE, IKBKG, IKZF1, IKZF2, IKZF3, IKZF4, IKZF5, IL10RA, IL10RB, IL11, IL11RA, IL12A, IL12B, IL12RB1, IL13, IL13RA1, IL15, IL15RA, IL16, IL17B, IL17C, IL17D, IL17RA, IL17RB, IL17RC,
IL17RD, IL17RE, IL17REL, IL18, IL18BP, IL18R1, IL18RAP, IL19, IL1B, IL1R1, IL1RAP, IL1RAPL2, IL1RN, IL2, IL20, IL20RA, IL21R, IL22RA1, IL22RA2, IL23A, IL23R, IL25, IL26, IL27, IL27RA,
IL2RA, IL2RB, IL2RG, IL32, IL33, IL33R, IL34, IL36A, IL36RN, IL3RA, IL40, IL4I1, IL4R, IL5, IL5RA, IL6R, IL6ST, IL7, IL7R, IL9R, ILDR1, ILDR2, ILF2, ILF3, ILK,
ILKAP, ILRUN, IMMP1L, IMMP2L, IMMT, IMP3, IMP4, IMPA1, IMPA2, IMPACT, IMPDH1, IMPDH2, IMPG1, INA, INAFM1, INAFM2, INAVA, INCA1, INCENP, INF2, ING1, ING2, ING3, ING4, ING5,
INHA, INHBA, INHBB, INHBC, INHBE, INIP, INKA1, INKA2, INO80, INO80B, INO80B-WBP1, INO80C, INO80D, INO80E, INPP1, INPP4A, INPP4B, INPP5A, INPP5B, INPP5D, INPP5E, INPP5F, INPP5J, INPP5K, INPPL1,
INSIG1, INSIG2, INSL4, INSL6, INSM2, INSR, INSRR, INSYN1, INSYN2A, INTS1, INTS10, INTS11, INTS12, INTS13, INTS14, INTS15, INTS2, INTS3, INTS4, INTS5, INTS6, INTS6L, INTS7, INTS8, INTS9,
INTU, INVS, IP6K1, IP6K2, IPCEF1, IPMK, IPO11, IPO13, IPO4, IPO5, IPO7, IPO8, IPO9, IPPK, IQANK1, IQCB1, IQCC, IQCE, IQCF3, IQCH, IQCJ, IQCJ-SCHIP1, IQCK, IQCN, IQGAP1,
IQGAP2, IQGAP3, IQSEC1, IQSEC3, IQUB, IRAG2, IRAK1, IRAK1BP1, IRAK2, IRAK3, IRAK4, IREB2, IRF1, IRF2, IRF2BP1, IRF2BP2, IRF2BPL, IRF3, IRF4, IRF5, IRF6, IRF7, IRF8, IRF9, IRGQ,
IRS1, IRS2, IRX1, IRX2, IRX2-DT, IRX3, IRX4, IRX5, IRX6, ISCA1, ISCA2, ISCU, ISG15, ISG20, ISG20L2, ISL1, ISL2, ISLR2, ISM1, ISM2, ISOC1, ISOC2, IST1, ISX, ISY1
